Disease: proliferative vasculopathy and hydranencephaly-hydrocephaly syndrome
Species: Homo sapiens
Database: GenCC gene-disease validity submissions
Identifier: MONDO:0009168

Genes (1):
- FLVCR2 (FLVCR choline and putative heme transporter 2): moderate (autosomal recessive, Ambry Genetics); strong (autosomal recessive, Genomics England PanelApp); strong (autosomal recessive, Labcorp Genetics (formerly Invitae)) PMID:20206334 PMID:20518025; strong (autosomal recessive, Laboratory for Molecular Medicine); 4 more
